Organism: Homo sapiens
Source: ChEA3 tissue library, lung
Content: genes co-expressed with the factor in samples of this tissue

Co-expressed genes (300):
RP11-22C11.1 DGKE GCM2 CYCSP4 EIF4A3P1 AL133244.1 RP11-359P18.7 ATG3P1 RP11-23A22.1 RP11-427G18.1 CNN2P11 ZNF736P11Y OR8G3 BCRP8 RPS24P18 OR8D1 TRGVB RCN1P1 TXNP2 PYDC1 OR51V1 RP11-108N13.1 RPS7P3 PHKBP1 RP11-690G19.4
SPDYE1 CH17-39B16.2 RP11-754I20.3 NOP56P1 CEP192 RP4-655L22.4 OR6Q1 RPL12P6 RP11-60C6.6 REST ZNF496 CTB-33G10.1 H3-4 CTD-2282P23.1 RIGI OTC RP11-474L23.3 IL17B MPHOSPH9 FRG2KP MTCO3P39 C20orf204 SPDYE18 CICP24 WNT10A
STARD6 OR2AG2 RP11-1042B17.1 GSTO3P CRK OR1AB1P RELCH POTEM SPDYE2 COX7A2P2 SPDYE15 RSBN1L LRP5L UNC93B5 SLCO6A1 ZNF76 AC010287.1 BRD7P2 RP11-154D3.1 AC073465.3 AC090154.1 RPS3AP49 RP11-651P23.2 PNPLA5 RP11-177B4.1
RPS27AP1 SMURF1 AC136289.1 JMY ADAM5 KCNN2 CTD-3214H19.4 TPRXL CIROZ FYRD1 PPM1D RP11-307O1.1 DEUP1 PPIAP32 RP11-760D2.13 MTATP8P2 RPL27AP RP11-141C7.5 RP11-488L18.4 HNRNPA1P8 BOD1L1 TUBB8P6 TMEM108 GOLGA2P5 TRIM51BP
YWHAEP7 RP11-534L20.4 RP11-589F5.4 CTD-2267D19.4 EPS15 POM121L7P LURAP1 NDE1P2 WNT9B ZNF157 FAM106A RP11-12M9.3 RPL21P122 RNF41 FAM178B RP11-289I10.2 LRRC19 TMPRSS7 CLUL1 RPS10P16 AC023491.2 AC074019.2 CCNT1 AC009120.8 RPL9P18
MTFP1 RPL7AP11 CCT6P2 C2CD2 KIAA1958 PRR5 IL10 MIA2 ABHD1 EIF5AP4 DBT NOG RGN ZNF207 RP11-1016B18.1 AIRE NEURL1 CLLU1 C20orf144 YWHAQP5 KLHL1 RP11-85G20.2 RP11-347J14.4 SLC24A1 ZNF366
AC008759.1 UBN2 EIF3EP2 NDST3 PGAM1P5 RPS17P2 RPL23AP87 CDH12 NLRP12 KCNJ14 STPG1 COPS8P2 MPC2 HECW1 C2orf80 FRMD1 OSER1 CPB1 RP11-339B9.1 TAF9B RP11-99A14.1 TUT4 SUPT20HL1 DIRAS2 RP13-580B18.1
BCAS2 RPL9P7 PPIAP14 SLC37A1 NBEAP1 CHD7 XXBAC-BCX105G6.12 ZNF234 AL354828.2 SCAI OR10V3P ZNF595 POU5F1B ZCCHC8 SPDYE21 ZFC3H1 NSUN4 ZNF674 RP1-182O16.1 DOC2A THPO ZNF345 MGA GAPDHP62 AC104634.3
OTUD6A SETD5 RP11-314A20.1 TBCK MTND4P30 LPAL2 ZNF707 PRRC2C PBOV1 SPEN MYCBPAP CHEK2 RP11-421N8.1 ETNPPL SIGLEC8 TRA2B SPDYE5 AC004824.1 AC004824.2 FAM9C PHIP PLEKHD1 PYGM CEP97 BPNT2
ATXN2 LCOR RP11-468E2.4 B3GALT1 SLIT1 TCERG1 RNF5P1 SLC36A3 KLKP1 ZNF716 GNAL S100PBP RPS3AP44 ELK4 AC016708.2 FAR2P3 SLC12A3 CHN2 TPH2 NUBPL CRACR2A RP11-229P13.2 RP11-551L14.4 CTD-2547L16.3 TRIM7
AAK1 NEU3 RP11-396M11.1 ZNF681 AP000662.9 CLEC17A PRR14L VPS13A ZBTB37 ASH1L SLC24A2 FAM117B LMNTD1 AGO3 KMT2A LRIG2 RP11-169L17.3 BPTF SPATA21 AL365202.1 RP11-386I23.1 MRTFB PSMD10P2 WHAMMP3 ELMOD3
ZNF506 PHC3 KRT18P59 AC013474.4 CTD-2331H12.8 NF1 PDE6A AGMAT RGS12 TULP4 TNFSF13 ALMS1 RP11-164N20.2 POLR2J3 OPRD1 C8orf34 DZANK1 HELZ FLVCR1 MPP4 COPS6 KAT2B ZNF320 KMT2C MAPKAPK5

Transcription factor: POU2F1 (POU class 2 homeobox 1)
